Disease: systemic scleroderma
Species: Homo sapiens
Database: Rat Genome Database disease ontology annotations
Description: A scleroderma that is characterized by fibrosis (or hardening) of the skin and major organs, as well as vascular alterations, and autoantibodies.
Identifier: DOID:418
Synonyms: progressive scleroderma; progressive systemic sclerosis; scleroderma syndrome; systemic sclerosis
Parent terms: is a scleroderma
Child terms with annotated genes: limited scleroderma (15); diffuse scleroderma (22); Reynolds Syndrome (1)
Evidence codes: EXP inferred from experiment; IAGP association of genotype and phenotype; IDA direct assay; IEA electronic annotation; IEP expression pattern; ISO sequence orthology; ISS sequence or structural similarity

Genes annotated directly (97):
- ACE (angiotensin I converting enzyme): IEP PMID:17360781; IEA from GAD PMID:15118671
- ACTA2 (actin alpha 2, smooth muscle): EXP from CTD PMID:24706986
- ADAMTS13 (ADAM metallopeptidase with thrombospondin type 1 motif 13): IEP PMID:12935979
- AGER (advanced glycosylation end-product specific receptor): IEP PMID:18825489; ISO PMID:18825489
- AGT (angiotensinogen): IEP PMID:17360781
- ANXA5 (annexin A5): severity, IDA PMID:21124692
- ARPC2 (actin related protein 2/3 complex subunit 2): IEP PMID:17722226
- BANK1 (B cell scaffold protein with ankyrin repeats 1): susceptibility, IAGP PMID:19815934
- BDNF (brain derived neurotrophic factor): IEP PMID:21085492
- C3 (complement C3): IEP PMID:2803327
- CAV1 (caveolin 1): IEP PMID:18759267 | susceptibility, IAGP PMID:22402147
- CCL2 (C-C motif chemokine ligand 2): IEP PMID:19615053; IEP PMID:21285114 | severity, IEP PMID:21049277
- CCL20 (C-C motif chemokine ligand 20): IEP PMID:21742595
- CCL3 (C-C motif chemokine ligand 3): IEP PMID:21285114
- CCL4 (C-C motif chemokine ligand 4): IEP PMID:21285114
- CCN1 (cellular communication network factor 1): EXP from CTD PMID:27482699
- CCN2 (cellular communication network factor 2): EXP from CTD PMID:24706986
- CCR2 (C-C motif chemokine receptor 2): ISO PMID:23142052
- CCR6 (C-C motif chemokine receptor 6): IEP PMID:21742595
- CD247 (CD247 molecule): EXP from CTD PMID:20383147
- CD86 (CD86 molecule): IAGP PMID:16790753
- CFB (complement factor B): IEP PMID:2803327
- CHI3L1 (chitinase 3 like 1): IEP PMID:16195162
- CLU (clusterin): IEP PMID:22350181
- CNR1 (cannabinoid receptor 1): EXP from CTD PMID:27228633
- CNR2 (cannabinoid receptor 2): EXP from CTD PMID:27228633
- COL1A1 (collagen type I alpha 1 chain): IEP PMID:1697606
- COL1A2 (collagen type I alpha 2 chain): EXP from CTD PMID:24706986
- CP (ceruloplasmin): IEP PMID:32630589
- CSF1 (colony stimulating factor 1): ISO PMID:22700848
- CX3CL1 (C-X3-C motif chemokine ligand 1): IEP PMID:15608300
- CX3CR1 (C-X3-C motif chemokine receptor 1): IAGP PMID:16584113; IEP PMID:15608300; ISO PMID:23142052
- CXCL10 (C-X-C motif chemokine ligand 10): IEP PMID:21049277; IEP PMID:21303517
- CXCL16 (C-X-C motif chemokine ligand 16): IEP PMID:21303517
- CXCL9 (C-X-C motif chemokine ligand 9): IEP PMID:21049277; IEP PMID:21303517
- CXCR3 (C-X-C motif chemokine receptor 3): IEP PMID:21303517
- CXCR6 (C-X-C motif chemokine receptor 6): IEP PMID:21303517
- EDN1 (endothelin 1): IEP PMID:7653485
- ELN (elastin): IDA PMID:22563211
- ESR1 (estrogen receptor 1): susceptibility, IAGP PMID:19032828
- F11R (F11 receptor): IEP PMID:19153103
- F2 (coagulation factor II, thrombin): IEP PMID:9374919
- FBN1 (fibrillin 1): IDA PMID:10395706; ISO PMID:11123012; ISS from MouseDO | susceptibility, IAGP PMID:12384286
- FLT4 (fms related receptor tyrosine kinase 4): IEP PMID:21865112
- FSTL1 (follistatin like 1): EXP from CTD PMID:27482699
- GPX3 (glutathione peroxidase 3): IEP PMID:32630589
- GSTM1 (glutathione S-transferase mu 1): susceptibility, IAGP PMID:15135176
- HDAC5 (histone deacetylase 5): EXP from CTD PMID:27482699
- HGF (hepatocyte growth factor): IEP PMID:24387171 | severity, IEP PMID:22286923 | treatment, IDA PMID:17049072
- HLA-DQA1 (major histocompatibility complex, class II, DQ alpha 1): susceptibility, IAGP PMID:11014350
- HLA-DQB1 (major histocompatibility complex, class II, DQ beta 1): EXP from CTD PMID:20383147
- HMGB1 (high mobility group box 1): IEP PMID:18825489
- HNRNPL (heterogeneous nuclear ribonucleoprotein L): IDA PMID:21569507
- ICAM1 (intercellular adhesion molecule 1): IEP PMID:1371389; IEP PMID:18759276 | disease progression, IEP PMID:8099861
- IFNG (interferon gamma): treatment, IDA PMID:1418004
- IGFBP3 (insulin like growth factor binding protein 3): IEP PMID:19004037
- IL13 (interleukin 13): IEP PMID:9034992; ISO PMID:15564778
- IL17A (interleukin 17A): IEP PMID:23335253; ISO PMID:22833167
- IL1B (interleukin 1 beta): susceptibility, IAGP PMID:17444587
- IL1R1 (interleukin 1 receptor type 1): IDA PMID:1375465
- IL2 (interleukin 2): IEP PMID:2213757
- IL23R (interleukin 23 receptor): IAGP PMID:19918037
- IL27 (interleukin 27): IEP PMID:20705635
- IL27RA (interleukin 27 receptor subunit alpha): IEP PMID:20705635
- IL4 (interleukin 4): IEP PMID:10473513; IEP PMID:9034992
- IL6 (interleukin 6): treatment, IEP PMID:23406616
- IRF5 (interferon regulatory factor 5): EXP from CTD PMID:20383147
- JAM3 (junctional adhesion molecule 3): IEP PMID:19439502; IEP PMID:23001478
- KDR (kinase insert domain receptor): IEP PMID:21865112; IEP PMID:22271757
- LTA (lymphotoxin alpha): susceptibility, IAGP PMID:10600011
- MMP1 (matrix metallopeptidase 1): IEP PMID:22286923 | severity, IEP PMID:12051403
- MMP3 (matrix metallopeptidase 3): IDA PMID:15498049 | severity, IEP PMID:12051403
- MMP9 (matrix metallopeptidase 9): IDA PMID:15642145
- MUC1 (mucin 1, cell surface associated): IEP PMID:19286849
- NAT2 (N-acetyltransferase 2): susceptibility, IAGP PMID:10599336
- NECTIN2 (nectin cell adhesion molecule 2): EXP from CTD PMID:27482699
- NGF (nerve growth factor): IEP PMID:21085492
- NOTCH4 (notch receptor 4): IAGP PMID:21779181
- PECAM1 (platelet and endothelial cell adhesion molecule 1): IEP PMID:20228226
- PF4 (platelet factor 4): severity, IEP PMID:34556381
- PSORS1C1 (psoriasis susceptibility 1 candidate 1): EXP from CTD PMID:21750679
- PTGS2 (prostaglandin-endoperoxide synthase 2): IEP PMID:21979415
- PTPN22 (protein tyrosine phosphatase non-receptor type 22): IAGP PMID:21131644
- RBP4 (retinol binding protein 4): disease progression, IEP PMID:22211766
- RHOB (ras homolog family member B): EXP from CTD PMID:21750679
- S1PR5 (sphingosine-1-phosphate receptor 5): EXP from CTD PMID:29033951
- SELENOP (selenoprotein P): IEP PMID:32630589
- SERPINE1 (serpin family E member 1): IEP PMID:26414805
- SERPINF2 (serpin family F member 2): IEP PMID:12595617
- SIRT1 (sirtuin 1): EXP from CTD PMID:25707573
- SIRT7 (sirtuin 7): EXP from CTD PMID:25707573
- SLC11A1 (solute carrier family 11 member 1): IAGP PMID:17876529
- STAT4 (signal transducer and activator of transcription 4): EXP from CTD PMID:20383147 | susceptibility, IAGP PMID:19644887; IAGP PMID:19950257
- TNIP1 (TNFAIP3 interacting protein 1): EXP from CTD PMID:21750679
- TSLP (thymic stromal lymphopoietin): IEP PMID:23413283
- VEGFA (vascular endothelial growth factor A): IEP PMID:16426919; IEP PMID:21636803; IEP PMID:22271757; 1 more
- VWF (von Willebrand factor): severity, IEP PMID:22596213

Genes annotated directly: ISS from MouseDO (4):
COL3A1, FOSL2, TGFBR1, FLI1

Shown not to apply (5):
- PTPN22 : no association, IAGP PMID:16464986
- ESR2 (estrogen receptor 2): no association, IAGP PMID:19032828
- IL23R : no association, IAGP PMID:18713787
- IL13 : no association, IAGP PMID:22045834
- IL13RA1 (interleukin 13 receptor subunit alpha 1): no association, IAGP PMID:22045834

Further genes annotated to more specific terms (19):
- FASLG (Fas ligand)
- FCGR2A (Fc gamma receptor IIa)
- CENPC (centromere protein C)
- TOP2A (DNA topoisomerase II alpha)
- IRAK1 (interleukin 1 receptor associated kinase 1)
- IL25 (interleukin 25)
- TAP2 (transporter 2, ATP binding cassette subfamily B member)
- TLR2 (toll like receptor 2)
- PGF (placental growth factor)
- CXCL5 (C-X-C motif chemokine ligand 5)
- FAS (Fas cell surface death receptor)
- IL17F (interleukin 17F)
- ADIPOQ (adiponectin, C1Q and collagen domain containing)
- JAK2 (Janus kinase 2)
- WRN (WRN RecQ like helicase)
- IL10 (interleukin 10)
- CTSS (cathepsin S)
- LBR (lamin B receptor)
- TAP1 (transporter 1, ATP binding cassette subfamily B member)
